Gene list: gastric cancer, somatic
Species: Homo sapiens
Database: Harmonizome dataset OMIM Gene-Disease Associations
Link: http://www.omim.org/entry/137215
Set type: phenotype
Association: gene-phenotype associations by literature evidence for phenotype-causing gene mutations
Measurement: association by literature curation

Genes (9):
APC, CASP10, ERBB2, FGFR2, IRF1, KLF6, KRAS, MUTYH, PIK3CA
